Organism: Mus musculus
Source: Gene Ontology annotations
Aspect: molecular function
Evidence codes: IEA electronic annotation; ISO sequence orthology; ISS sequence or structural similarity

Genes annotated directly (1):
- Dhodh: enables, IEA; ISS; ISO

GO term: dihydroorotate dehydrogenase (quinone) activity
(S)-dihydroorotate + a quinone = orotate + a quinol.
Identifier: GO:0106430
Parent terms: is a dihydroorotate dehydrogenase activity; is a oxidoreductase activity, acting on the CH-CH group of donors, quinone or related compound as acceptor
